Relations of Homo sapiens ATP5MC3 in MSigDB transcription factor motif sets, through Pathway Commons

ATP5MC3 has its expression controlled by ESRRA; LEF1; MAZ; NR3C1; NRF1; RXRB; SF1; SP1.